# Omenn syndrome

Organism: Homo sapiens
Source: DISEASES (Jensen lab), knowledge channel; confidence from 1 to 5

A severe combined immunodeficiency that has material basis in the RAG1 and RAG2 genes on chromosome 11p and the Artemis gene on chromosome 10p. It is characterized by erythroderma, desquamation, alopecia, chronic diarrhea, failure to thrive, lymphadenopathy, and hepatosplenomegaly.

Genes annotated directly: confidence 5, MedlinePlus (6):
CARD11 DCLRE1C IL7R LIG4 RAG1 RAG2

Identifier: DOID:0060010
Synonyms: combined immunodeficiency with hypereosinophilia; familial reticuloendotheliosis, with eosinophilia; Omenn's syndrome; Omenns syndrome; severe combined immunodeficiency with hypereosinophilia
Parent terms: is a syndrome; is a severe combined immunodeficiency; is a Eosinophilia
